Organism: Gallus gallus
Source: miEAA, KEGG mature

microRNAs (1):
- gga-miR-16-5p

microRNA set: Protein processing in endoplasmic reticulum
